Phenotype: Abnormal preimplantation embryonic development
Species: Homo sapiens
Database: Human Phenotype Ontology gene annotations
Description: An anomaly in the development of the embryo in a stage prior to implantation.
Identifier: HP:0033335
Parent terms: is a Abnormal embryonic development
Child terms with annotated genes: Embryo developmental arrest (2); Preimplantation lethality (1); Zygotic cleavage failure (4); Repeated implantation failure (7); Formation of multiple pronuclei during fertilization (1)

Genes with this phenotype in their diseases (1):
- FBXO43 (F-box protein 43): oocyte maturation defect 12 (OMIM:619697, 4/4)

Further genes annotated to more specific terms (11):
- NLRP7 (NLR family pyrin domain containing 7)
- TRIP13 (thyroid hormone receptor interactor 13)
- TUBA1C (tubulin alpha 1c)
- REC114 (REC114 meiotic recombination protein)
- PADI6 (peptidyl arginine deiminase 6)
- BTG4 (BTG anti-proliferation factor 4)
- IQCN (IQ motif containing N)
- TUBA4A (tubulin alpha 4a)
- PABPC1L (poly(A) binding protein cytoplasmic 1 like)
- ZFP36L2 (ZFP36 like 2 zinc finger CCCH-type)
- CHEK1 (checkpoint kinase 1)
